Organism: Homo sapiens
Source: ChEA3 tissue library, brain
Content: genes co-expressed with the factor in samples of this tissue

Co-expressed genes (300):
PLET1, AP000925.2, RP3-382I10.3, KB-226F1.4, KRT8P20, RBM22P4, OR5BJ1P, KRT18P35, FMO7P, SETP8, RP5-875H3.2, RPS26P43, NDUFA8P1, GPR148, GSTA1, ZNF542P, CTD-2298J14.1, MTND2P26, RP11-460E7.9, DPPA5P1, CNTNAP5, FARSBP1, RP11-15J10.9, AC104058.1, SETBP1,
SPDYE5, HNRNPA1L2, RPL31P50, HSF2, TAS2R14, BNIP3P20, AC068287.1, RP11-552O4.2, WASF4P, HSBP1P1, DEFB121, RP11-326A13.3, RP11-467H10.1, RP11-26C10.1, IGHV3-79, AC009313.2, TRBV26, PRRG4, RPL7P18, NR1I3, CYTIP, RP11-474L11.5, ZNF75D, ZNF492, PHC1,
SNRPCP6, RP11-8L18.2, RP11-1060J15.5, ZNF761, AC073465.3, TGFBR1, BNIP3P18, CMA1, IVNS1ABP, AC013444.1, ARID1B, RAD54L2, H2AC9P, RBP2, RP11-153M7.3, PCDHB16, RP11-299A16.1, CDC42EP3P1, ZNF286A, OR7E149P, XXBAC-B562F10.11, AL355480.4, AC092638.2, SUN3, RPSAP52,
FNBP1L, ZNF200, PBRM1, RP11-54C4.2, TRO, HSPE1P11, RLIMP1, MTCO1P15, PLAC8, CHD7, TUBA1A, RPL31P47, ZNF627, MTCYBP13, AP000866.1, H2BC6, RP11-484D2.3, CTC-471J1.10, PTGER4, ESR2, ZNF700, CTNND1, RP5-1120P11.4, ZFAT, FTLP19,
FASTKD2, ACTBP8, KLF7, RPA2P1, RP4-669L17.8, TPM3P9, CTD-2158P22.1, ALDH3B1, AC012354.8, RP11-215G15.4, SLC25A14P1, PLCE1, CENPIP1, RP11-506H20.2, CREB1, AK7, ZNF767P, AL513412.1, RP11-161H23.10, ZNF292, YWHAQP5, RPL23AP91, AGO3, KLB, PSMC1P8,
TRIM13, DOCK7, SPAG5, HYAL4, RP11-89K11.1, RP11-974F13.5, TCERG1, ANKRD10, DACH1, LHX5, NEUROD4, CTD-2542C24.2, NUTM1, CCNT1, FAM76A, CYP3A5, PCDHGA10, L34079.2, RPL31P63, DMAC2, RP1-76C18.1, OR6W1P, CATSPERQ, RP11-674I16.1, AC009474.2,
CEACAM3, RP11-123C21.2, RBM28, ZNF79, ADH4, AC156455.2, TRBV26OR9-2, RP11-478B9.3, STXBP4, PPP1R36, CSNK1A1, ZNF254, ACOX3, TYW5, EEF1DP2, ARL17B, ZNF140, LARP4B, CCDC125, CHCHD2P9, RP11-257K9.8, ZNF780A, PDK1, AC128677.3, PRR23A,
PRR23B, PCNAP1, KRT18P62, RRM1, TSC1, HIGD1AP18, CTSG, KLHL20, ZNF233, TMPRSS11B, UTP14A, RP1-281H8.3, RBM4, ZNF331, FBXO48, NREP, KLHL35, RP11-74B21.1, LIAS, LARS1, PHEX, RP5-967N21.7, ZFP82, PDLIM1P3, VDAC1P13,
GAL3ST4, TET1, AKAP13, OR7E158P, CYP1A2, TCAF1P1, RP11-184J23.2, ZNF443, RASEF, BAZ2B, EBF1, TOR1AIP2, NXF1, TMEM169, BCLAF1, AFG2A, WNK3, ST8SIA2, USP37, RDH16, SHISAL2A, RP4-800G7.2, ZNF426, RSU1P2, TMEM33,
SF3B1, CCL3P1, RALGAPA2, ZNF250, NDUFA9, RP11-305O4.2, THRAP3, GPR141, NCK1, PLEKHS1, RPL21P121, SINHCAF, SLC30A2, RP11-39E3.5, ZNF451, TAS2R12P, KAT6B, TRGV2, SNX4, TMEM236, TTC39DP, TPTE2P2, RPSAP6, TMC2, RNF113B,
CTC-287O8.1, C4orf46, ZNF485, TRIP11, RP11-567G24.1, ZDHHC15, LRCH2, RBMX, UPK1A, CD6, LARP7, NHSL1, NAP1L6P, RP11-416K24.1, SPDYE18, GLP1R, CASP2, ATP5MGP3, TMEM256P2, RP11-98J23.2, STARP1, HMGCR, LGSN, FOXE1, AC090960.1,
WFDC12, SREK1, ZSWIM5, FGD4, MOCOS, SPDYE15, ZNF197, PHF21B, ZFP42, ME2, CD180, SLC25A38P1, AP001052.1, RP11-728C8.1, GALR1, RP11-267D19.2, LEO1, ECD, ZNF8, ERCC6L2, OR9K1P, CCDC66, RP11-336N8.1, ZNF34, CREB5

Transcription factor: ZNF35 (zinc finger protein 35)
